endoplasmic reticulum chaperone complex
Sus scrofa, Gene Ontology annotations

A protein complex that is located in the endoplasmic reticulum and is composed of chaperone proteins, including BiP, GRP94; CaBP1, protein disulfide isomerase (PDI), ERdj3, cyclophilin B, ERp72, GRP170, UDP-glucosyltransferase, and SDF2-L1.

Identifier: GO:0034663
Synonyms: ER chaperone complex
Parent terms: is a endoplasmic reticulum protein-containing complex
Aspect: cellular component
Evidence codes: IBA biological aspect of ancestor; IEA electronic annotation

Genes annotated directly (5):
- HSPA5 (heat shock protein family A (Hsp70) member 5): part of, IBA; IEA
- MZB1 (marginal zone B and B1 cell specific protein): part of, IBA; IEA
- P4HB (prolyl 4-hydroxylase subunit beta): part of, IEA
- PPIB (peptidylprolyl isomerase B): part of, IEA
- SDF2L1 (stromal cell derived factor 2 like 1): part of, IEA
